Organism: Mus musculus
Source: miEAA, miRWalk GO mature

microRNAs (4):
mmu-miR-149-5p mmu-miR-181a-5p mmu-miR-425-5p mmu-miR-541-5p

microRNA set: GO0052724 inositol hexakisphosphate 3 kinase activity
